GO term: 'de novo' pyrimidine nucleobase biosynthetic process
Species: Homo sapiens
Database: Gene Ontology annotations
Description: The chemical reactions and pathways resulting in the formation of pyrimidine nucleobases, 1,3-diazine, organic nitrogenous bases, beginning with the synthesis of a pyrimidine ring from simpler precursors.
Identifier: GO:0006207
Synonyms: 'de novo' pyrimidine base anabolism; 'de novo' pyrimidine base biosynthesis; 'de novo' pyrimidine base biosynthetic process; 'de novo' pyrimidine base formation; 'de novo' pyrimidine base synthesis
Parent terms: is a pyrimidine nucleobase biosynthetic process
Aspect: biological process
Evidence codes: IBA biological aspect of ancestor; IDA direct assay; IEA electronic annotation; ISS sequence or structural similarity

Genes annotated directly (5):
- DHODH (dihydroorotate dehydrogenase (quinone)): involved in, IEA; IBA
- CAD (carbamoyl-phosphate synthetase 2, aspartate transcarbamylase, and dihydroorotase): involved in, IDA PMID:24332717; IEA; ISS; IBA
- TYMS (thymidylate synthetase): involved in, IDA (part of DNA replication) PMID:22235121
- SHMT1 (serine hydroxymethyltransferase 1): involved in, IDA PMID:22235121; IDA PMID:30035852
- DHFR (dihydrofolate reductase): involved in, IDA (part of DNA replication) PMID:22235121

Genes annotated directly: involved in, IEA (4):
MTOR UMPS CPS1 CMPK1
